# natural killer cell activation

Organism: Macaca mulatta
Source: Gene Ontology annotations
Aspect: biological process
Evidence codes: IBA biological aspect of ancestor; IEA electronic annotation; ISS sequence or structural similarity

The change in morphology and behavior of a natural killer cell in response to a cytokine, chemokine, cellular ligand, or soluble factor.

Genes annotated directly (4):
- FCGR3 (Fc gamma receptor III): involved in, ISS
- CD48 (CD48 molecule): involved in, IBA
- NCR3 (natural cytotoxicity triggering receptor 3): involved in, IEA; IBA; ISS
- CD2 (CD2 molecule): involved in, IBA; IEA

Genes annotated directly: involved in, IEA (11):
BAG6, CD244, FYN, IL12B, KLRK1, LOC694135, NXPE3, PRDX1, RASGRP1, SH2D1A, VAV1

Further genes annotated to more specific terms (22):
- AXL (AXL receptor tyrosine kinase)
- CORO1A (coronin 1A)
- ELF4 (E74 like ETS transcription factor 4)
- EMP2 (epithelial membrane protein 2)
- IFNA10 (interferon, alpha 10)
- IFNA13 (interferon, alpha 13)
- IFNB1 (interferon beta 1)
- IFNK (interferon kappa)
- KAT7 (lysine acetyltransferase 7)
- LOC106995851 (interferon alpha-6)
- LOC694631 (interferon alpha-1/13)
- LOC709755 (interferon alpha-8)
- LOC710487 (interferon alpha-14)
- LOC710568 (interferon alpha-4-like)
- LOC710751 (interferon alpha-4-like)
- LOC711329 (interferon omega-1)
- NFIL3 (nuclear factor, interleukin 3 regulated)
- PBX1 (PBX homeobox 1)
- PTPRC (protein tyrosine phosphatase receptor type C)
- RABL3 (RAB, member of RAS oncogene family like 3)
- TOX (thymocyte selection associated high mobility group box)
- VAMP7 (vesicle associated membrane protein 7)

Identifier: GO:0030101
Synonyms: NK cell activation
Parent terms: is a lymphocyte activation
Child terms with annotated genes: natural killer cell differentiation (7); natural killer cell proliferation (2); natural killer cell activation involved in immune response (15)
